Organism: Homo sapiens
Source: Enrichr library Rare Diseases GeneRIF ARCHS4 Predictions
Set type: genes associated with a disease
Resource: https://www.ncbi.nlm.nih.gov/gene/about-generif

Genes (200):
ABCA7, ABTB1, ACAP1, ADAM8, ADGRE2, ADGRE5, ADORA2A, AKNA, ALOX5, APBB1IP, APOBR, ARHGAP25, ARHGAP27, ARHGAP30, ARHGAP4, ARHGAP45, ARHGAP9, ARHGEF1, ARID5A, ARRB2, ATG16L2, ATP2A3, BCL3, C5AR1, CARD11,
CARMIL2, CCDC88B, CD37, CD4, CD48, CD53, CDC42SE1, CEACAM3, CFP, CORO1A, CORO7, CSF2RB, CSF3R, CXCR1, CXCR2, CYBC1, CYTH1, CYTH4, DEF6, DENND1C, DOCK2, DOCK8, DOK3, DPEP2, EFHD2,
EHD1, EVI2B, FFAR2, FGD2, FGD3, FGR, FMNL1, FNBP1, FPR1, FPR2, GBP2, GMIP, GPR132, GPSM3, GRK2, GRK6, HCK, HCLS1, HELZ2, HLA-A, HLA-B, HLA-C, HLA-E, HVCN1, ICAM3,
IKZF1, IL10RA, IL16, IL17RA, IL21R, IL4R, IRF1, IRF5, IRF9, ISG20, ITGAX, JAK3, JAML, LAPTM5, LCP1, LCP2, LGALS9, LILRA2, LILRA5, LILRA6, LILRB1, LILRB2, LILRB3, LIMD2, LITAF,
LRCH4, LRRC25, LSP1, LST1, LYN, MAP4K1, MEFV, MMP25, MOB3A, MX2, MYO1F, MYO1G, NADK, NBEAL2, NCF1, NCF1B, NCF1C, NCF2, NCF4, NCKAP1L, NFAM1, NFKB1, NFKB2, NINJ1, NLRC5,
NLRP12, NOD2, OSCAR, PARVG, PIK3CD, PIK3R5, PILRA, PLCB2, PPP1R18, PRKCD, PSD4, PSTPIP1, PTAFR, PTK2B, PTPN6, R3HDM4, RAC2, RASAL3, RASGRP2, RASGRP4, RASSF5, RCSD1, RELB, RGS14, RHOG,
RHOH, RIN3, RIPOR2, RNF19B, RPS6KA1, RUNX3, S1PR4, SASH3, SECTM1, SELPLG, SH3BP1, SHKBP1, SIGLEC10, SIGLEC14, SIGLEC5, SIGLEC9, SIPA1, SIRPB2, SLC12A9, SLC43A2, SMAP2, SOCS1, SP110, SPI1, STAT6,
STX11, STXBP2, TAGAP, TAP1, TBC1D10C, TCIRG1, TFEB, TGFB1, THEMIS2, TMC8, TNFAIP8, TNFRSF10C, TNFRSF14, TNFRSF1B, TNFRSF25, TNIP1, TRAF1, TREML2, UNC13D, VASP, VAV1, VSIR, WAS, WIPF1, ZDHHC18

Set: Chancroid
